mild pre-eclampsia
Rattus norvegicus, Alliance of Genome Resources disease annotations

A pre-eclampsia characterized by the presence of hypertension without evidence of end-organ damage, in a woman who was normotensive before 20 weeks' gestation.

Identifier: DOID:10590
Parent terms: is a pre-eclampsia
Evidence codes: IEA electronic annotation

Associated genes (1):
- Gpx3 (glutathione peroxidase 3): marker via orthology, IEA based on GPX3 (Hsa)
